Organism: Schizosaccharomyces pombe
Source: PomBase single-locus phenotype annotations (part 1 of 2)

Genes whose perturbation gives this phenotype (577):
- abo1: abo1delta (deletion, cell growth assay) PMID:37787768
- ace2: ace2delta (deletion, cell growth assay) PMID:37787768
- ada2: ada2delta (deletion, cell growth assay) PMID:37787768
- ade10: ade10delta (deletion, cell growth assay) PMID:37787768
- ade2: ade2delta (deletion, cell growth assay) PMID:37787768
- ade4: ade4delta (deletion, cell growth assay) PMID:37787768
- ade7: ade7delta (deletion, cell growth assay) PMID:37787768
- ade8: ade8delta (deletion, cell growth assay) PMID:37787768
- adh1: adh1delta (deletion, cell growth assay) PMID:37787768
- agl1: agl1delta (deletion, cell growth assay) PMID:37787768
- agn1: agn1delta (deletion, cell growth assay) PMID:37787768
- aim21: aim21delta (deletion, cell growth assay) PMID:37787768
- aim22: aim22delta (deletion, cell growth assay) PMID:37787768
- aip1: aip1delta (deletion, cell growth assay) PMID:37787768
- alg3: alg3delta (deletion, cell growth assay) PMID:37787768
- alm1: alm1delta (deletion, cell growth assay) PMID:37787768
- alp14: alp14delta (deletion, cell growth assay) PMID:37787768
- alp7: alp7delta (deletion, cell growth assay) PMID:37787768
- amo1: amo1delta (deletion, cell growth assay) PMID:37787768
- ani1: ani1delta (deletion, cell growth assay) PMID:37787768
- any2: any2delta (deletion, cell growth assay) PMID:37787768
- apl2: apl2delta (deletion, cell growth assay) PMID:37787768
- apl4: apl4delta (deletion, cell growth assay) PMID:37787768
- apl5: apl5delta (deletion, cell growth assay) PMID:37787768
- apm3: apm3delta (deletion, cell growth assay) PMID:37787768
- apn2: apn2delta (deletion, cell growth assay) PMID:37787768
- apq12: apq12delta (deletion, cell growth assay) PMID:37787768
- aps1: aps1delta (deletion, cell growth assay) PMID:37787768
- aps3 (AP-3 adaptor complex subunit Aps3): aps3delta (deletion, cell growth assay) PMID:37787768
- arf6: arf6delta (deletion, cell growth assay) PMID:37787768
- arg11: arg11delta (deletion, cell growth assay) PMID:37787768
- arg12: arg12delta (deletion, cell growth assay) PMID:37787768
- arg4: arg4delta (deletion, cell growth assay) PMID:37787768
- arg6: arg6delta (deletion, cell growth assay) PMID:37787768
- arp42: arp42delta (deletion, cell growth assay) PMID:37787768
- arp6: arp6delta (deletion, cell growth assay) PMID:37787768
- ash2: ash2delta (deletion, cell growth assay) PMID:37787768
- atf1: atf1delta (deletion, cell growth assay) PMID:37787768
- atg24: atg24delta (deletion, cell growth assay) PMID:37787768
- ath1: ath1delta (deletion, cell growth assay) PMID:37787768
- atp15: atp15delta (deletion, cell growth assay) PMID:37787768
- atp16: atp16delta (deletion, cell growth assay) PMID:37787768
- atp17: atp17delta (deletion, cell growth assay) PMID:37787768
- atp2: atp2delta (deletion, cell growth assay) PMID:37787768
- atp25: atp25delta (deletion, cell growth assay) PMID:37787768
- atp7 (F0-ATPase subunit D): atp7delta (deletion, cell growth assay) PMID:37787768
- bdf2 (bromodomain-containing protein): bdf2delta (deletion, cell growth assay) PMID:37787768
- bis1: bis1delta (deletion, cell growth assay) PMID:37787768
- bot1: bot1delta (deletion, cell growth assay) PMID:37787768
- brl2: brl2delta (deletion, cell growth assay) PMID:37787768
- btf3 (nascent polypeptide-associated complex beta subunit): btf3delta (deletion, cell growth assay) PMID:37787768
- caa1: caa1delta (deletion, cell growth assay) PMID:37787768
- caf1: caf1delta (deletion, cell growth assay) PMID:37787768
- cap1: cap1delta (deletion, cell growth assay) PMID:37787768
- cay1: cay1delta (deletion, cell growth assay) PMID:37787768
- cbf11: cbf11delta (deletion, cell growth assay) PMID:37787768
- ccs1: ccs1delta (deletion, cell growth assay) PMID:37787768
- cdc73: cdc73delta (deletion, cell growth assay) PMID:37787768
- cdt2: cdt2delta (deletion, cell growth assay) PMID:37787768
- cgs2: cgs2delta (deletion, cell growth assay) PMID:37787768
- cho1: cho1delta (deletion, cell growth assay) PMID:37787768
- cho2: cho2delta (deletion, cell growth assay) PMID:37787768
- chz1: chz1delta (deletion, cell growth assay) PMID:37787768
- cid13 (cytoplasmic poly(A) polymerase Cid13): cid13delta (deletion, cell growth assay) PMID:37787768
- cid14 (TRAMP complex poly(A) polymerase subunit Cid14): cid14delta (deletion, cell growth assay) PMID:37787768
- cig1: cig1delta (deletion, cell growth assay) PMID:37787768
- cip2: cip2delta (deletion, cell growth assay) PMID:37787768
- cis4: cis4delta (deletion, cell growth assay) PMID:37787768
- ckb2 (CK2 family regulatory subunit protein): ckb2delta (deletion, cell growth assay) PMID:37787768
- ckk2 (calcium/calmodulin-dependent (CaMKK) protein kinase kinase Ckk2/Ppk34): ckk2delta (deletion, cell growth assay) PMID:37787768
- clg1: clg1delta (deletion, cell growth assay) PMID:37787768
- clr5 (silencing factor Clr5): clr5delta (deletion, cell growth assay) PMID:37787768
- cnp3: cnp3delta (deletion, cell growth assay) PMID:37787768
- coa2: coa2delta (deletion, cell growth assay) PMID:37787768
- coq5: coq5delta (deletion, cell growth assay) PMID:37787768
- coq7: coq7delta (deletion, cell growth assay) PMID:37787768
- coq8: coq8delta (deletion, cell growth assay) PMID:37787768
- coq9: coq9delta (deletion, cell growth assay) PMID:37787768
- cox17: cox17delta (deletion, cell growth assay) PMID:37787768
- cox19: cox19delta (deletion, cell growth assay) PMID:37787768
- cox9: cox9delta (deletion, cell growth assay) PMID:37787768
- cph1: cph1delta (deletion, cell growth assay) PMID:37787768
- cpp1 (protein farnesyltransferase beta subunit Cpp1): cpp1delta (deletion, cell growth assay) PMID:37787768
- csk1: csk1delta (deletion, cell growth assay) PMID:37787768
- csm1: csm1delta (deletion, cell growth assay) PMID:37787768
- cti1: cti1delta (deletion, cell growth assay) PMID:37787768
- ctp1: ctp1delta (deletion, cell growth assay) PMID:37787768
- ctr4: ctr4delta (deletion, cell growth assay) PMID:37787768
- ctr6: ctr6delta (deletion, cell growth assay) PMID:37787768
- ctu1: ctu1delta (deletion, cell growth assay) PMID:37787768; ctu1delta (deletion, cell growth assay) PMID:25651869
- ctu2: ctu2delta (deletion, cell growth assay) PMID:37787768
- cuf1: cuf1delta (deletion, cell growth assay) PMID:37787768
- cul4: cul4delta (deletion, cell growth assay) PMID:37787768
- cwf19: cwf19delta (deletion, cell growth assay) PMID:37787768
- cwf29: cwf29delta (deletion, cell growth assay) PMID:37787768
- cyr1: cyr1delta (deletion, cell growth assay) PMID:37787768
- cys11: cys11delta (deletion, cell growth assay) PMID:37787768
- cyt1: cyt1delta (deletion, cell growth assay) PMID:37787768
- dad1: dad1delta (deletion, cell growth assay) PMID:37787768
- dad2: dad2delta (deletion, cell viability assay) PMID:34984977
- dal2: dal2delta (deletion, cell growth assay) PMID:37787768
- dap1: dap1delta (deletion, cell growth assay) PMID:37787768
- dbr1: dbr1delta (deletion, cell growth assay) PMID:37787768
- dcd1: dcd1delta (deletion, cell growth assay) PMID:37787768
- deg1 (tRNA-pseudouridine synthase): deg1delta (deletion, cell growth assay) PMID:37787768; deg1delta (deletion, cell growth assay) PMID:25651869
- dep1: dep1delta (deletion, cell growth assay) PMID:37787768
- did4: did4delta (deletion, cell growth assay) PMID:37787768
- dml1: dml1delta (deletion, cell growth assay) PMID:37787768
- dnt1: dnt1delta (deletion, cell growth assay) PMID:37787768
- dom34: dom34delta (deletion, cell growth assay) PMID:37787768
- dph4: dph4delta (deletion, cell growth assay) PMID:37787768
- dph5: dph5delta (deletion, cell growth assay) PMID:37787768
- dri1: dri1delta (deletion, cell viability assay) PMID:34984977; dri1delta (deletion, cell growth assay) PMID:37787768
- dsc1: dsc1delta (deletion, cell growth assay) PMID:37787768
- dsc3: dsc3delta (deletion, cell growth assay) PMID:37787768
- dsc4: dsc4delta (deletion, cell growth assay) PMID:37787768
- dss1: dss1delta (deletion, cell growth assay) PMID:37787768
- duf89: duf89delta (deletion, cell growth assay) PMID:37787768
- eca39: eca39delta (deletion, cell growth assay) PMID:37787768
- efc25: efc25delta (deletion, cell growth assay) PMID:37787768
- efr3: efr3delta (deletion, cell growth assay) PMID:37787768
- elf1: elf1delta (deletion, cell growth assay) PMID:37787768
- elg1: elg1delta (deletion, cell growth assay) PMID:37787768
- ell1: ell1delta (deletion, cell growth assay) PMID:37787768
- elp1: elp1delta (deletion, cell growth assay) PMID:25651869
- elp2: elp2delta (deletion, cell growth assay) PMID:37787768
- elp3: elp3delta (deletion, cell growth assay) PMID:37787768; elp3delta (deletion, cell growth assay) PMID:25651869
- elp4 (elongator complex subunit Elp4): elp4delta (deletion, cell growth assay) PMID:37787768; elp4delta (deletion, cell growth assay) PMID:25651869
- elp5: elp5delta (deletion, cell growth assay) PMID:37787768
- elp6: elp6delta (deletion, cell growth assay) PMID:25651869
- emc6: emc6delta (deletion, cell growth assay) PMID:37787768
- eme1: eme1delta (deletion, cell growth assay) PMID:37787768
- erg28: erg28delta (deletion, cell growth assay) PMID:37787768
- erg32: erg32delta (deletion, cell growth assay) PMID:37787768
- erg5: erg5delta (deletion, cell growth assay) PMID:37787768
- erm1 (metallopeptidase 1): erm1delta (deletion, cell growth assay) PMID:37787768
- etr1: etr1delta (deletion, cell growth assay) PMID:37787768
- fep1: fep1delta (deletion, cell growth assay) PMID:37787768
- fhl1: fhl1delta (deletion, cell growth assay) PMID:37787768
- fhn1 (eisosome assembly protein Fhn1): fhn1delta (deletion, cell growth assay) PMID:37787768
- fio1: fio1delta (deletion, cell growth assay) PMID:37787768
- flx1 (FAD transporter): flx1delta (deletion, cell growth assay) PMID:37787768
- fma1: fma1delta (deletion, cell growth assay) PMID:37787768
- for3: for3delta (deletion, cell growth assay) PMID:37787768
- fsf1: fsf1delta (deletion, cell growth assay) PMID:37787768
- gap1: gap1delta (deletion, cell growth assay) PMID:37787768
- gar2 (nucleolin): gar2delta (deletion, cell growth assay) PMID:37787768
- gcn5 (SAGA complex histone acetyltransferase catalytic subunit Gcn5): gcn5delta (deletion, cell growth assay) PMID:37787768
- gef3: gef3delta (deletion, cell growth assay) PMID:37787768
- ght5 (plasma membrane high-affinity glucose/fructose:proton symporter Ght5): ght5delta (deletion, cell growth assay) PMID:37787768
- ght8: ght8delta (deletion, cell growth assay) PMID:37787768
- gid2: gid2delta (deletion, cell growth assay) PMID:37787768
- git1: git1delta (deletion, cell growth assay) PMID:37787768
- git3: git3delta (deletion, cell growth assay) PMID:37787768
- git5: git5delta (deletion, cell growth assay) PMID:37787768
- gon7: gon7delta (deletion, cell growth assay) PMID:37787768
- gpa2: gpa2delta (deletion, cell growth assay) PMID:37787768
- gpd2: gpd2delta (deletion, cell growth assay) PMID:37787768
- grn1: grn1delta (deletion, cell growth assay) PMID:37787768
- gsa1: gsa1delta (deletion, cell growth assay) PMID:37787768
- gsk31: gsk31delta (deletion, cell growth assay) PMID:37787768
- gtr1: gtr1delta (deletion, cell growth assay) PMID:37787768
- ham1: ham1delta (deletion, cell growth assay) PMID:37787768
- hap2: hap2delta (deletion, cell growth assay) PMID:37787768
- hem14 (protoporphyrinogen oxidase): hem14delta (deletion, cell growth assay) PMID:37787768
- hhp2: hhp2delta (deletion, cell growth assay) PMID:37787768
- hip3: hip3delta (deletion, cell growth assay) PMID:37787768
- hip4: hip4delta (deletion, cell growth assay) PMID:37787768
- his1: his1delta (deletion, cell growth assay) PMID:37787768
- his2: his2delta (deletion, cell growth assay) PMID:37787768
- his3: his3delta (deletion, cell growth assay) PMID:37787768
- his5: his5delta (deletion, cell growth assay) PMID:37787768
- hmt2: hmt2delta (deletion, cell growth assay) PMID:37787768
- hob1: hob1delta (deletion, cell growth assay) PMID:37787768
- hpm1: hpm1delta (deletion, cell growth assay) PMID:37787768
- hpz2: hpz2delta (deletion, cell growth assay) PMID:37787768
- hrp1: hrp1delta (deletion, cell growth assay) PMID:37787768
- hrp3: hrp3delta (deletion, cell growth assay) PMID:37787768
- hus5: hus5delta (deletion, cell growth assay) PMID:37787768
- iec1: iec1delta (deletion, cell growth assay) PMID:37787768
- iec3: iec3delta (deletion, cell growth assay) PMID:37787768
- ilv1: ilv1delta (deletion, cell growth assay) PMID:37787768
- ilv3: ilv3delta (deletion, cell growth assay) PMID:37787768
- ilv5: ilv5delta (deletion, cell growth assay) PMID:37787768
- imp1: imp1delta (deletion, cell growth assay) PMID:37787768
- imp2: imp2delta (deletion, cell growth assay) PMID:37787768
- isu1: isu1delta (deletion, cell growth assay) PMID:37787768
- jac1: jac1delta (deletion, cell growth assay) PMID:37787768
- kap114: kap114delta (deletion, cell growth assay) PMID:37787768
- ker1: ker1delta (deletion, cell growth assay) PMID:37787768
- kgd1: kgd1delta (deletion, cell growth assay) PMID:37787768
- kgd2: kgd2delta (deletion, cell growth assay) PMID:37787768
- kin1: kin1delta (deletion, cell growth assay) PMID:37787768
- klp5: klp5delta (deletion, cell growth assay) PMID:37787768
- klp6: klp6delta (deletion, cell growth assay) PMID:37787768
- kri1: kri1delta (deletion, cell growth assay) PMID:37787768
- kti12: kti12delta (deletion, cell growth assay) PMID:37787768; kti12delta (deletion, cell growth assay) PMID:25651869
- lam2: lam2delta (deletion, cell growth assay) PMID:37787768; lam2delta (deletion, cell growth assay) PMID:25651869
- lat1: lat1delta (deletion, cell growth assay) PMID:37787768
- leo1: leo1delta (deletion, cell growth assay) PMID:37787768
- leu1: leu1delta (deletion, cell growth assay) PMID:37787768; leu1-32 (amino_acid_mutation, Not assayed or wild type, cell growth assay) PMID:27191590
- leu2: leu2delta (deletion, cell growth assay) PMID:37787768
- leu3: leu3delta (deletion, cell growth assay) PMID:37787768
- leu5: leu5delta (deletion, cell growth assay) PMID:37787768
- lip2: lip2delta (deletion, cell growth assay) PMID:37787768
- liz1: liz1delta (deletion, cell growth assay) PMID:37787768
- lkh1: lkh1delta (deletion, cell growth assay) PMID:37787768
- los1: los1delta (deletion, cell growth assay) PMID:37787768
- loz1: loz1delta (deletion, cell growth assay) PMID:37787768
- lsc1: lsc1delta (deletion, cell growth assay) PMID:37787768
- lsg1: lsg1delta (deletion, cell growth assay) PMID:37787768
- lsk1: lsk1delta (deletion, cell growth assay) PMID:37787768
- lsm1: lsm1delta (deletion, cell growth assay) PMID:37787768
- ltc1: ltc1delta (deletion, cell growth assay) PMID:37787768
- ltv1: ltv1delta (deletion, cell growth assay) PMID:37787768
- lys1: lys1delta (deletion, cell growth assay) PMID:37787768
- lys12: lys12delta (deletion, cell growth assay) PMID:37787768
- lys2: lys2delta (deletion, cell growth assay) PMID:37787768
- lys4: lys4delta (deletion, cell growth assay) PMID:37787768
- mag2: mag2delta (deletion, cell growth assay) PMID:37787768
- mca1 (transcription factor): mca1delta (deletion, cell growth assay) PMID:37787768
- mce1: mce1delta (deletion, cell growth assay) PMID:37787768
- med1: med1delta (deletion, cell growth assay) PMID:37787768
- med13: med13delta (deletion, cell growth assay) PMID:37787768
- med18: med18delta (deletion, cell growth assay) PMID:37787768
- med20: med20delta (deletion, cell growth assay) PMID:37787768
- met11: met11delta (deletion, cell growth assay) PMID:37787768
- met16: met16delta (deletion, cell growth assay) PMID:37787768
- met3: met3delta (deletion, cell growth assay) PMID:37787768
- met8: met8delta (deletion, cell growth assay) PMID:37787768
- meu22 (amino-acid permease): meu22delta (deletion, cell growth assay) PMID:37787768
- mga2: mga2delta (deletion, cell growth assay) PMID:37787768
- mgr2: mgr2delta (deletion, cell growth assay) PMID:37787768
- mhf1: mhf1delta (deletion, cell growth assay) PMID:37787768
- mhf2: mhf2delta (deletion, cell growth assay) PMID:37787768
- mid1 (anillin-related medial ring protein Mid1): mid1delta (deletion, cell growth assay) PMID:37787768
- mim1: mim1delta (deletion, cell growth assay) PMID:37787768
- mkh1: mkh1delta (deletion, cell growth assay) PMID:37787768
- mkt1: mkt1delta (deletion, cell growth assay) PMID:37787768
- mlo1: mlo1delta (deletion, cell growth assay) PMID:37787768
- mmp2: mmp2delta (deletion, cell growth assay) PMID:37787768
- mms2: mms2delta (deletion, cell growth assay) PMID:37787768
- moc3: moc3delta (deletion, cell growth assay) PMID:37787768
- mpc2: mpc2delta (deletion, cell growth assay) PMID:37787768
- mrf1: mrf1delta (deletion, cell growth assay) PMID:37787768
- mrh5: mrh5delta (deletion, cell growth assay) PMID:37787768
- mrpl1: mrpl1delta (deletion, cell growth assay) PMID:37787768
- mrpl50: mrpl50delta (deletion, cell growth assay) PMID:37787768
- msn5: msn5delta (deletion, cell growth assay) PMID:37787768
- mtd1: mtd1delta (deletion, cell growth assay) PMID:37787768
- mtf2: mtf2delta (deletion, cell growth assay) PMID:37787768
- mto1: mto1delta (deletion, cell growth assay) PMID:37787768
- mtq2: mtq2delta (deletion, cell growth assay) PMID:37787768
- mtx1: mtx1delta (deletion, cell growth assay) PMID:37787768
- mug166: mug166delta (deletion, cell growth assay) PMID:37787768
- mug24: mug24delta (deletion, cell growth assay) PMID:37787768
- mug58: mug58delta (deletion, cell growth assay) PMID:37787768
- mug8: mug8delta (deletion, cell growth assay) PMID:37787768
- mus7: mus7delta (deletion, cell growth assay) PMID:37787768
- myo1: myo1delta (deletion, cell growth assay) PMID:37787768
- naa20: naa20delta (deletion, cell growth assay) PMID:37787768
- nab2: nab2delta (deletion, cell growth assay) PMID:37787768
- nap1 (histone H2A-H2B chaperone Nap1): nap1delta (deletion, cell growth assay) PMID:37787768
- nbs1: nbs1delta (deletion, cell growth assay) PMID:37787768
- nce103: nce103delta (deletion, cell growth assay) PMID:37787768
- ncRNA.1343: ncRNA-1343delta (deletion, cell viability assay) PMID:34984977
- nem1: nem1delta (deletion, cell growth assay) PMID:37787768
- nem2 (protein phosphatase regulator Nem2): nem2delta (deletion, cell growth assay) PMID:37787768
- new20: new20delta (deletion, cell growth assay) PMID:37787768
- new25: new25delta (deletion, cell growth assay) PMID:37787768
- nfs1 (cysteine desulfurase Nfs1): nfs1delta (deletion, cell growth assay) PMID:37787768
- ngg1: ngg1delta (deletion, cell growth assay) PMID:37787768
- nht1: nht1delta (deletion, cell growth assay) PMID:37787768
- nmd5: nmd5delta (deletion, cell growth assay) PMID:37787768
- nop52 (Nop52 family nucleolar protein): nop52delta (deletion, cell growth assay) PMID:37787768
- not2: not2delta (deletion, cell growth assay) PMID:37787768
- npp106 (nucleoporin Npp106): npp106delta (deletion, cell growth assay) PMID:37787768
- npr2: npr2delta (deletion, cell growth assay) PMID:37787768; npr2delta (deletion, cell growth assay) PMID:23934889
- nrm1: nrm1delta (deletion, cell growth assay) PMID:37787768
- nup124: nup124delta (deletion, cell growth assay) PMID:37787768
- nup60 (nucleoporin Nup60): nup60delta (deletion, cell growth assay) PMID:37787768
- nup61: nup61delta (deletion, cell growth assay) PMID:37787768
- nxt3: nxt3delta (deletion, cell growth assay) PMID:37787768
- oca8: oca8delta (deletion, cell growth assay) PMID:37787768
- oct1: oct1delta (deletion, cell growth assay) PMID:37787768
- oga1: oga1delta (deletion, cell growth assay) PMID:37787768
- ogm1 (ER membrane protein O-mannosyltransferase Ogm1): ogm1delta (deletion, cell growth assay) PMID:37787768
- omh5: omh5delta (deletion, cell growth assay) PMID:37787768
- omh6: omh6delta (deletion, cell growth assay) PMID:37787768
- otu2: otu2delta (deletion, cell growth assay) PMID:37787768
- pab2: pab2delta (deletion, cell growth assay) PMID:37787768
- pabp (major poly(A) binding protein Pabp/Pab1): pabpdelta (deletion, cell growth assay) PMID:37787768
- paf1: paf1delta (deletion, cell growth assay) PMID:37787768
- pap1 (DNA-binding transcription factor, oxidative stress-responsive Pap1/Caf3): pap1delta (deletion, cell growth assay) PMID:37787768
- pcc1: pcc1delta (deletion, cell growth assay) PMID:37787768
- pck2: pck2delta (deletion, cell growth assay) PMID:37787768

Phenotype: sensitive to torin1
A phenotype observed in the vegetative growth phase of the life cycle in which cells show increased sensitivity to torin1. Cells stop growing (and may die) at a concentration of torin1 that allows wild type cells to grow.
Identifier: FYPO:0002701
Synonyms: hypersensitive to torin1; sensitive to torin 1; sensitive to torin1 during vegetative growth
Parent terms: is a increased sensitivity to chemical during vegetative growth
